Gene list: TOLEDO
Species: Homo sapiens
Database: Harmonizome dataset CCLE Cell Line Gene CNV Profiles
Description: disease: diffuse large cell lymphoma, non-Hodgkins (Cell Line Ontology, CLO_0009382)
Set type: cell line
Association: gene-cell line associations by copy number variation of gene across cell lines
Measurement: copy number variation by microarray

High copy number (217):
CCND2, ADAMTS7, LOC646938, PVALEF, LINC01194, NOP53, SNORD23, MRGPRX1, SLC4A4, PTGER3, SMIM15, ERCC8, CYP4F12, EIF2B1, LINC03122, SPMAP2, ETS1, PART1, GTF2H3, LINC00298, LMTK1, ZSWIM6, ELOVL7, DEPDC1B, CFH,
NDUFAF2, MIRLET7I, LINC01465, MON2, AVPR1A, RAF1, PIK3R3, PPM1H, DAP3, MSTO2P, RXYLT1, KICS2, SPATA6, FBXW8, HACE1, JAK2, IGSF9B, USP15, USP25, MGAT5, C12orf56, SRGAP1, CISD2, UBE2D3, XPOT,
HELB, IRAK3, DDIT4L, EMCN, SLC9B1, TRHDE-AS1, THAP4, SLC9B2, NFKB1, ZFC3H1, THAP2, FAABTP, BDH2, TAFA2, LINC02389, LOC256880, H2AZ1, DNAJB14, DAPP1, LAMTOR3, RPTOR, TBC1D15, MRS2P2, RAB21, TPH2,
DYRK2, SLC16A7, MTTP, TRMT10A, CENPE, LRIG3, TBK1, MIR548C, MIR548Z, LEMD3, COPS4, PLAC8, TACR3, LLPH, TMBIM4, LINGO2, MIR3184, MIR423, LINC01216, HPSE, COQ2, GPAT3, CPD, PPP3CA-DT, IFNG,
MANBA, TBC1D30, ADH7, C4orf17, NSRP1, LGR5, IL22, THAP9-AS1, SEC31A, SLC39A8, LIN54, SCD5, MIR575, LINC00575, EFCAB5, TMIGD1, MRPS18C, HELQ, ABRAXAS1, PPP3CA, IL26, THAP9, GNS, ADH1C, ADH1B,
ADH1A, HNRNPDL, ENOPH1, PCNAP1, ADH6, HNRNPD, SAXO6, MSRB3, EPHX2, CAND1, TMEM150C, AIMP1, GIMD1, BMP3, ATG4B, DTYMK, PRKG2, ARHGEF38, NKX6-1, LINC01088, DPY19L2, TRHDE, ADH4, CXXC4, RASSF3,
GSTCD, ADH5, DMP1, DSPP, FGF5, SLC6A4, BLMH, TET2, WIF1, ARHGEF38-IT1, RPSAP52, PPA2, TBCK, EIF4E, CDS1, DKK2, MIR5705, INTS12, LOC100507053, C4orf36, MIR4451, NPNT, MIR3684, METAP1, IBSP,
HMGA2, GRIP1, NEUROG2, MIR302C, MIR302B, MIR302A, MIR367, MIR302D, ZGRF1, LARP7, NAA11, GK2, ING5, SNORA70G, MIR1243, RAP1B, LOC100506746, HSD17B13, PRDM8, WDFY3-AS2, TSPAN8, LINC00989, PAPSS1, AP1AR, TIFA,
ALPK1, SEC24B-AS1, SGMS2, PAQR3, SPARCL1, HSD17B11, NUDT9, PCAT4, PITX2, BANK1, LOC100507250, KLHL8, WDFY3, HSP90AB3P, PTPN13, ENPEP, STPG2

Low copy number (492):
C6orf163, ALMS1P1, MYO1H, TMEM254-AS1, LAPTM5, TMEM132B, MOB4, HSPE1-MOB4, HSPE1, HSPD1, MARS2, SF3B1, COQ10B, RFTN2, NABP1, NEMP2, PCGEM1, ANKAR, ORMDL1, MFSD6, ASNSD1, INPP1, PMS1, SLC40A1, HIBCH,
MSTN, ZSWIM2, COL3A1, MIR561, MIR3606, MIR1245A, MIR1245B, DIRC1, MIR3129, COL5A2, NAB1, MGAM, GTF3C3, LOC100130452, C2orf66, MYO1B, AKAP19, TFPI, UBE2E3, DNAJC10, MIR4437, FRZB, NEUROD1, NUP35, GULP1,
CARF, WDR12, OR11H1, MIR4785, WDR75, PRIM2, FAM30A, CAVIN2, FAM171B, ITPRID2, CCDC150, STK17B, OSGEPL1, ICA1L, CD28, POTEG, LOXL1-AS1, STOML1, ISLR2, LOC283731, ISLR, STRA6, GOLGA6A, SLC39A10, EDC3,
CYP1A1, CLK3, FAM219B, MPI, PPCDC, COX5A, RPP25, FSIP2, ZC3H15, ZNF804A, BOLL, BZW1, LOC100507140, GLS, PPP1R1C, EEF1B2, SNORA41, SNORD51, LOC200726, ADAM23, MIR3130-1, MIR3130-2, SNORD11, SNORD70, NOP58,
SNORD11B, FAM117B, SATB2, SATB2-AS1, ICOS, CTLA4, AOX1, MAIP1, KCTD18, CALCRL, TYW5, CMKLR2, CFLAR-AS1, CFLAR, HYCC2, NEIL1, MAN2C1, MIR631, GOLGA6C, GOLGA6D, MIR4313, CIMAP1C, DNM1P35, COMMD4, IMP3,
SNX33, SNUPN, CSPG4, PRMT2IP, LOXL1, FASTKD2, LOC729739, CYP11A1, ARID3B, SEMA7A, UBL7, UBL7-DT, ULK3, CSK, CPLX3, LMAN1L, MIR4513, SCAMP2, SCAMP5, COL12A1, COX7A2, LOC100506804, GCSHP3, NDUFS1, STAT4,
FBXO22-AS1, FBXO22, UBE2Q2, ACD, PARD6A, RCN2, TSPAN3, NCKAP1, EXOC3L1, NOL3, HSF4, MATCAP1, FBXL8, TMEFF2, TMEM208, E2F4, MIR328, FBXL9P, ELMO3, SLC9A5, FHOD1, PLEKHG4, TPPP3, CIAO2B, CES4A, TERB1,
DYNC1LI2, NAE1, CDH16, PDP2, CA7, RRAD, ANKRD44, KCTD19, LRRC36, ITGA4, DUSP19, MDH1B, NRP2, SGO2, AOX2P, SPATS2L, AGRP, HSD11B2, ZDHHC1, SUMO1, ITGB6, ZDBF2, RIPOR1, ORC2, CASP10,
NIF3L1, PPIL3, CLK1, CD109, NDUFB3, EEF1A1, SLC17A5, LINC00597, HMG20A, PTPN9, OOEP, DDX43, KHDC3L, CGAS, MTO1, GOT2, SLC38A7, KHDC1, DPPA5, CPO, TRAK2, CASP8, CYP20A1, FZD7, CARMIL2,
CYP1A2, CES3, TMEM237, CDK15, STRADB, CERKL, CDC50A, NRG4, SENP6, SETD6, NDRG4, SNORA46, SNORA50A, CDH5, LINC00920, BEAN1, TYRO3P, ETFA, MIR30A, MIR30C2, OGFRL1, LY75, LY75-CD302, FAM135A, SDHAF4,
B3GNT9, TRADD, FMR1NB, INO80D, PHAF1, CBFB, C2orf69, RBMS1, ATP6V0D1, TK2, SIN3A, GINS3, KHDC1L, RAPH1, CCDC33, MIR2355, CELA3A, MIR138-2, ABI2, MIR4282, KCNQ5-AS1, MPP4, XPR1, PRSS54, CATSPERT,
MT4, MT3, BBS2, MT1E, MT1L, MT1M, MT1JP, MT1DP, MT2A, MT1A, MT1B, MT1F, MT1X, MT1IP, MT1G, MT1H, CTCF, CMTM3, CMTM2, CKLF-CMTM1, CMTM1, CMTM4, CKLF, TANK, LMBRD1,
CES2, ITGAV, LINC00472, COL9A1, LINGO1, SLC12A3, HERPUD1, CCL22, ARL2BP, PSME3IP1, RSPRY1, COQ9, POLR2C, DOK4, CCDC102A, ADGRG1, ADGRG5, CIAPIN1, CCL17, KATNB1, FLACC1, HTR1B, ALS2, USB1, MMP15,
ZNF319, CSNK2A2, CFAP20, CFAP263, MIR3935, AMFR, OGFOD1, NUDT21, GNAO1-AS1, GNAO1, LOC283856, APOOP5, SMAP1, TPBG, IBTK, PLA2R1, RIPPLY2, CYB5R4, MYO6, ADGRG3, CX3CL1, IRAK1BP1, DRC7, HMGN3-AS1, HMGN3,
CAPNS2, LINC00645, LCA5, ELOVL4, CPNE2, BMPR2, IMPG1, CDH11, TBX18, CNOT1, NUP93, PSTPIP1, NLRC5, MIR548I4, HECW2, TENT5A, FTCDNL1, PRSS35, MRAP2, RWDD2A, PGM3, PHIP, LPCAT2, SLC6A2, CBLN1,
MIR650, C16orf78, SPMIP8, FILIP1, TENM1, CDH8, SNAP91, CEP162, IRX6, TTK, DOP1A, NT5E, CNGB1, CETP, PML, LINC00922, ME1, SNORD50B, SNHG5, SNORD50A, IQGAP2, PEAK1, SYNCRIP, CES1P2, UBE3D,
FSTL5, SNX14, CES5A, MIR548W, PLLP, MIR4643, MMP2, LINC01621, B3GAT2, PDE1A, COL19A1, STAT1, IRX5, CRNDE, IRX3, HTR1E, CGA, GJB7, PGAP1, AKTIP, LOC643802, CYLD, BCKDHB, SH3BGRL2, KIFC3,
TMEM266, SMIM8, RPGRIP1L, NOD2, SNX20, SALL1, ADCY7, CNEP1R1, HEATR3, BRD7, ELK2AP, MAP3K7, EPHA7, TOX3, LINC00919, ZNF292, TAF4, GJA10, CASP8AP2, DYTN, SRSF12, PNRC1, PM20D2, GABRR1, LYRM2,
KIAA1217, MDN1, IGLL5, CASC16, LINC02911, TENT4B, MIR3680-1, MIR3680-2, TSG1, MIR4464, CES1, RRAGD, UBE2J1, RARS2, SLC35A1, MIR4731, LINC01590, AKIRIN2, SPACA1, RNGTT, CNR1, RBL2, ORC3, RARB, NKD1,
ZNF423, CFAP206, PMP22, ANKRD6, CHD9, ISL2, GPR139, DNAH7, TGFBR3, SRP19, MUC20, FTO, PLCL1, CHST11, KLF7, BACH2
